# Corticotropes, Pituitary

Organism: Homo sapiens
Source: singleCellBase
Tissue: Pituitary

Markers, PMID 33168897 (1):
TBX19

Papers: Transcriptome and methylome analysis reveals three cellular origins of pituitary tumors
